# immunodeficiency 60

Organism: Rattus norvegicus
Source: Alliance of Genome Resources disease annotations
Evidence codes: IEA electronic annotation

A combined T cell and B cell immunodeficiency characterized by variably decreased immunoglobulin production, decreased T-regulatory cells, overall impaired lymphocyte maturation, inflammatory bowel disease and recurrent sinopulmonary infections that has material basis in heterozygous mutation in the BACH2 gene on chromosome 6q15.

Associated genes (1):
- Bach2 (BACH transcriptional regulator 2): implicated via orthology, IEA based on BACH2 (Hsa)

Identifier: DOID:0111954
Synonyms: BRIDA; IMD60; immunodeficiency 60 and autoimmunity; immunodeficiency and autoimmunity, BACH2-related
Parent terms: is a autosomal dominant disease; is a combined T cell and B cell immunodeficiency
